Organism: Homo sapiens
Source: miEAA, NPInter mature

microRNAs (3):
- hsa-miR-1197
- hsa-miR-3167
- hsa-miR-876-5p

microRNA set: ZMYM4-AS1
